# Disorder of electrolytes

Organism: Homo sapiens
Source: DisGeNET, all sources
Class: Disease or Syndrome

Score below 0.1, mostly text-mined (8):
- AVP (arginine vasopressin)
- ALB (albumin)
- CAD (carbamoyl-phosphate synthetase 2, aspartate transcarbamylase, and dihydroorotase)
- STX2 (syntaxin 2)
- KCNQ2 (potassium voltage-gated channel subfamily Q member 2)
- REN (renin)
- SCN1A (sodium voltage-gated channel alpha subunit 1)
- SCN5A (sodium voltage-gated channel alpha subunit 5)

UMLS: C1704431
